# thiosulfate-thiol sulfurtransferase activity (GO:0050337)

Organism: Homo sapiens
Source: miEAA, GO Annotations indirect mature

microRNAs (1):
hsa-miR-335-5p
